inner CP in orbital frontal cortex
Homo sapiens, Harmonizome dataset Allen Brain Atlas Prenatal Human Brain Tissue Gene Expression Profiles

Set type: tissue
Association: gene-tissue associations by differential expression of gene across tissues
Measurement: gene expression by microarray

High expression (958):
GABRA4, MIOS, YAE1, GJA5, ARHGAP15, XDH, FASTKD1, COMMD3, GOLT1B, GRHL1, CRBN, C8orf48, COPG2, ARL14EP, CNOT9, UTP18, KLHL14, LCOR, WDR27, TAF11, PRKACB, LOC440180, FBXO4, UBA3, PART1,
LOC100287825, VPS37D, KDM7A-DT, EFCAB7, BIVM, PSIP1, ZNF354A, TBK1, IRF8, SLC30A9, PLRG1, MCHR2, TMEM135, ELL2, TOX, BFAR, ANKMY2, HAND2, EFR3B, SMG1P2, GDI2, LOC389705, DUSP12, TRMT10C, DPY19L2P3,
UGCG, CEP76, SMG1P5, LACC1, STK35, HINT3, ADPRM, TTC27, ASB8, CHMP5, AICDA, CHPT1, CRK, PPP1R15B, ATP5F1C, CLUHP3, MIPEP, TM6SF1, SAMHD1, HEBP2, NEBL, PDE4D, TG, TAF1D, ZNF567,
FERRY3, FSD1L, OR5M3, NDUFAF5, CDH26, ASNSD1, YIPF5, ZNF41, EXOC1, FSTL5, SLC25A46, COLEC10, CAMLG, TRIAP1, CSRNP3, SRP72, CPVL, SPRED2, CCT2, CTDSPL, KLHDC2, TCL1B, NT5C3A, PAEP, POLR3F,
MACROD2, ANKRD20A7P, CIBAR1, COQ3, RWDD2A, IFT20, DNAJB9, PSMA2, BOD1L2, DNAJA2, CD2, COX7A2L, CLASP2, NFIL3, AP4S1, ZNF419, RGS21, SAMTOR, KPNA5, GREM2, ZNF558, VLDLR, NAP1L4, PYROXD1, MROH2A,
ZUP1, TIGD7, NHSL1, ATG3, TSPAN5, ANKRD46, FAM217B, SRPK1, PPA1, AKAP7, PCAT4, MARCHF1, ME2, SLU7, SPIN3, AFM, HPF1, NPY5R, DBR1, NPY1R, XPA, EIF2A, UFM1, HDGFL3, IFTAP,
TTC1, HIVEP3, PPP1R8, RXYLT1, ANKRD27, PAK1IP1, TRNAU1AP, OR52N5, BLOC1S6, MAMSTR, CNIH3, KIN, MAPKAPK5, EIF4A2, CCDC192, SARNP, L3MBTL4, TRPA1, IFT52, COPB1, LINC01233, GCG, CTNNBL1, ABCE1, HMGB1,
CELF5, TATDN1, SIAH3, CTTNBP2NL, ARID4A, C6orf58, ZNHIT3, ATXN3L, PSMD14, ACSM6, ZNF45, RASSF1, HACD2, RP1L1, USP33, AGTPBP1, PUM3, SMIM8, SLC11A2, ENOX1, MRPL42P5, KLHL23, COCH, PRKAB2, POLR2B,
TIGD3, DYNC2LI1, CLK1, ZSCAN26, TXNDC9, NUTM2F, NAV3, ASGR1, POLG2, DRG1, NECTIN3, LYSMD2, MRPL3, FBXO45, EGFEM1P, TRIM36, TMEFF1, SNX4, HDAC9, MRPS6, AVPR1A, RPL5, PHF14, ARHGAP6, KDM1B,
ALKBH7, KRABD4, NUP88, PHOSPHO2, METTL9, AAGAB, NCOA4, FAM209B, OR5M8, ZNF28, DENR, MRPL1, NAA30, RTCA, FZD4, MED31, NR1H4, UTP6, PIGY, MMP16, VMP1, C10orf88, RSL24D1P11, LYRM1, LGSN,
TBX21, TMEM169, IFT88, PSMC2, NKAPD1, EPC2, CCR2, ZBED8L, GABPB1-IT1, ZRANB2, SLF1, FASTKD2, C17orf58, ZNF883, BOD1, NAMPT, PSMA8, PPHLN1, TYW2, BAG5, AKNAD1, SLC5A8, EAPP, ZNF222, LNX1,
FAM204A, RPS3A, INTS12, NOL4, BASP1-AS1, TADA1, TBC1D23, ZNF248, MED21, CCDC171, CIBAR1P2, GRP, PDCD10, HSFY1, HSF2, MSGN1, TAF5, RGS17, ZNF596, CEP57, SFXN4, KLHL7, TSC22D1, ADO, ZNF566,
KHDRBS3, ZC3H15, SLN, LYPLA1, GADL1, CHMP7, RAB11A, ITCH, LOC442517, TOP2B, CERS6, POTED, SPMAP1, FCRL3, SPIN1, ATP5F1A, MISO1, EEF1B2, STX6, LINC00301, SLC38A9, RSL24D1, LMO4, RHCG, TTLL7,
SMIM11, TOMM70, COPS2, UBXN8, RALA, BZW1, SLC25A26, TRIM32, TPK1, ASZ1, FMN2, LRPPRC, THNSL1, GOLGA7, GTF2B, SETD6, IZUMO1, ZNF140, TSNAX, TMEM260, LOC283861, BNIP3L, CYRIB, ITGB6, PSMA6,
CXXC4, PCDH10, BTBD8, FNDC1, ZFAND6, UBE2W, ZNF75A, FAM226A, RXFP1, SOCS2, ZNF527, ORC5, UBE2B, RC3H2, NDUFAF6, VSTM2L, TFB2M, ZNF654, ZFP1, SEL1L, IDO2, LOC100130507, LTAP1, NPY2R, RHEB,
KLHL8, ADAMTS14, OR8B2, PDCD5, GUCY1A1, RAB14, DPY19L3, ADCY8, ZNF302, DHX36, TOMM20, RBM34, HDAC2, ENTREP2, SNX25, MRPL44, C9orf72, COPS5, ZNF420, MORF4L2, COP1, SLBP, CCDC112, MIEF2, UQCC6,
TTC33, MSL3B, BRDT, HMGCLL1, ACTR6, CSNK1G1, ZNF786, ESR2, MCU, FRMD4B, ZNF229, ZNF669, DMAC1, ODF2L, FGF12, ADNP2, PLK2, PNPLA8, GNAI1, ZMYM6, C9, FAM201B, TMEM167B, OXSM, SNX7,
RPSAP9, SWT1, STAG3L2, ACAT1, SSX2IP, SENP8, LYPD6B, TRAPPC6B, VTA1, LINC01102, ACTL8, PSMC6, SOSTDC1, FGD4, CYP2R1, RNF41, HIKESHI, LYSET, PLAA, GEMIN2, MCTS1, EIF3E, HMGB1P1, C3orf49, LRRC40,
TOR1A, ZNF10, FAM135A, PCMTD1, HAO2, YY1P2, MRPL32, ELAC1, UBE2D1, ATF2, RBM3, SS18L2, AP1S1, ZNF791, ERLEC1, ABCA8, FRMPD4, KLHL1, CDK7, RBMX2, NDUFB5, REV1, CASP12, TRAPPC8, GPR85,
TMEM183A, GPR135, TRMT61B, MRPS23, PCID2, IFT81, C1orf220, SCN3A, TAT, MRPS28, DYNC1I2P1, UST, CHSY3, METTL6, WDSUB1, DCTN6, ZNF649, SH3GL3, KPNA3, POPDC3, ELOVL5, SPATA7, ARMCX5, SYBU, IL36R,
CLMP, SIRT1, SLC4A7, SLC35A1, DENND4A, FAM47B, SH2D4B, EIF2S3, SLC35B3, CCNQP1, ZNF30, PRPF18, FABP7, KCTD18, SEL1L2, NSMCE3, FBXW7, ERGIC2, RPSAP52, BRF2, LINC01011, LINC00526, ZNF439, FBXO22, TGM3,
TRANK1, NEUROD6, EFL1, ACTR10, DNTTIP2, CRYZL1, ARMC10P1, ZFAND1, MSL3, PLPPR4, RUFY2, SHLD1, ANKIB1, ZBTB41, PDCD2, TRPM7, SETMAR, ZMYM2, LOC643923, RAB28, SEMA3E, BCAT1, HOXD8, LOC440570, LOC100130987,
OR2AK2, BRWD1, MFN1, CCT8, GRHL2, DPY30, SNRNP48, KLHL4, ISCA1, FLJ34521, LACTB, APPL1, CP, TMEM101, ZSCAN9, MYT1L, ZNF565, SMIM1, PGBD4, NUP42, GPM6A, TNNI3K, ZBTB8A, ZNF583, MOCS3,
ZNF501, CFAP65, PADI6, TMEM192, RPLP0, MUC21, MEGF9, NUBP2, HACL1, MORF4, TMEM14B, ODF1, GTF2H1, WDFY1, RNF111, SCAMP1, MTF2, TSHZ3, PSPC1, PGBD2, SHLD2, LOC728739, GTPBP10, AKR1C1, DCUN1D1,
MCFD2, FIRRE, TXNDC16, KIR2DL1, ECHDC1, ZNF440, DAAM1, ZNF383, YPEL5, NUDT10, TSLP, CSNK1A1, SEC62, L2HGDH, ABCC2, PRSS23, WDR26, RAP2B, KCNQ5, PKD2L1, YEATS4, PPP1R14C, DPY19L2, PPP1R2B, MSANTD3,
SLC39A10, LOC100129831, HRC, ZNF200, PYGO2, ELAVL4, GLMN, CEP162, SMIM14, ZRANB1, LOC647030, REEP1, EIF2S2, TMEM207, ZNF738, PIP4K2A, ATP6V1E1, SELENOS, AKAP10, KIAA0825, ARMC1, FNIP2, FAM114A2, SUB1, SMS,
GSKIP, ZNF711, PTBP2, SMCO2, CDC5L, RBX1, FGF23, MMADHC, EEF1A1P12, KIF2A, NAE1, ALG6, UQCRC2, ZNF23, PWAR5, NEUROG2, ZFP69, CYB5D1, HOXB7, ZNF800, SCYL2, ZNF542P, TCTN2, ZFP28, MINDY3,
ZNF189, ARIH1, LOC100288929, DYDC2, KRTAP3-2, MYF6, RUNX2, MGAT4C, SYS1, LRRC8D, MTPAP, NOS1, ZNF277, CDC37L1, PCDH11X, SYT14, C1orf52, THAP12, ZNF621, LOC283788, BACH1, CYB5R4, NGRN, ZNF740, DCTN4,
SYCP3, DEFB107B, RPL39L, CHAC2, ABI2, RINT1, EIF4E, ASTL, HYLS1, CNOT7, ZNF627, ZNF697, CCDC90B, SRGAP3, ZBTB46, CSNK1A1L, NALCN, ZNF781, ZNF136, MAMLD1, FANCE, OR2A14, FAM171A1, ZNF461, OTOR,
PPFIA2, VPS50, TRIM37, PDP1, RIOK1, TDO2, MORC3, FUNDC2, CAPRIN1, SMAP1, SRGAP2, ZEB2, EIF5, LSM11, THOC7, HPS3, ZMAT2, ZNF569, MAD2L1BP, GNL3, TFAM, EXOSC4, FAM107B, TAS2R4, MBIP,
KIAA1586, PIGF, GOSR2, ZNF32, VBP1, ZC2HC1A, CDKN2A-AS1, ADAMTSL3, STRADB, C7orf25, C18orf32, ATG4C, CSNK1A1P1, C1QBP, GTPBP8, LMO7DN, CIAO3, SBNO1, PSMD13, RAD50, RNF175, GALNT6, SNX14, LOC100131360, ZNF644,
ARSK, SCO2, CDH11, MEGF11, CNOT10, TMED2, SUMO1P1, KYNU, ITPR1, HMGB1P16, PIWIL3, AHCTF1, CCNC, ZSWIM3, ATP5PB, ZNF26, ZNF300, UVRAG, APIP, TBCEL, SUPV3L1, DNAJC28, LIPJ, PIK3CA, NSMAF,
SNRK, NFATC2IP, MS4A3, RCVRN, CHURC1, DDX5, HARBI1, SPOCD1, THAP2, SMPD5, RNF32, LOC100132249, ZNF622, RFX3, PLEKHA3, CCZ1, OR2S2, MRPS33, SGMS2, UBLCP1, COG5, KCNV1, UBE2Q2, VSTM5, ZDHHC2,
ORMDL1, WDR45, DLEU7, RHOXF2, RND1, CPOX, ZNF546, LDB2, CWC15, SEMA3A, RNF6, PSMA4, PRKAR2A, RMND1, PTP4A2, LOC387820, GRAP2, RBPJL, UBE2E1, CEP170, BNIP1, PRKAA2, DISP1, SEC24B, RCAN1,
LOC344382, SPAG11B, CAV2, PRR34, NECAP1, MLLT11, TCEA1, FNDC11, TARS3, MS4A1, SYNDIG1, PHF5A, COMMD8, MATN4, FAM221A, SANBR, EPS15, STAG3L4, LOC391322, MRFAP1L1, FBXO33, UNC13D, SUMO1, PPM1K, CMC2,
GRIN2B, PELI1, SNHG17, METRNL, ADARB1, BAIAP2L1, PALB2, ZNF799, ETF1, GNG10, PPP1R12B, HYCC2, ERP44, CSRP2, NUBPL, SIAH1, ARPC4, IARS2, NPVF, NSMCE2, RNF187, ORC4, MTIF3, GATA4, ZNF551,
EN1, SSR4P1, SON, ZFP37, TP53TG3, KCNC2, SDAD1, SPATA31G1, TEX35, PTPN2, LAMTOR3, UTP25, DCST1, MORF4L1, ANKRD49, TPRG1, SIX5, GALNT8, FLJ32742, ZNF548, SOWAHB, RNF148, GRM7, MTERF1, CAPN7,
BAGE3, FLRT3, TPT1, ANKRD52, RSAD1, NIN, DSTNP3, ATXN10, FBXO34, FAM50B, COMMD2, SLC25A53, RBM48, USP20, BZW2, NTN4, LCE3D, CMPK1, ETFRF1, PIK3C2G, LRRC45, DRD1, ENOPH1, TBP, CREBRF,
ARFGAP3, MBTD1, SGCG, ZNF570, SMG8, CD1D, TXNL1, TSLIG2

Low expression (628):
LIMK2, MTSS2, CNN2, TNFRSF1A, CUX1, ELOVL7, RXRA, NPC2, ACTN4, ORAI1, PXN, CD248, EMP3, GADD45B, VCL, SLC7A8, EGR1, HSD17B4, PTGER4P2-CDK2AP2P2, SLC12A7, SCLY, COL18A1, CD82, STAT6, UBAP1L,
ANXA6, SPARC, TESC, SPON2, CA4, CASTOR1, NEFH, ACADVL, SH3PXD2B, STING1, HLA-DMA, GATAD2A, ISG15, PGAM2, CSPG4, NACC2, BAG3, MT1X, C1QTNF6, CDK2AP2, GOLIM4, ACSF2, STAC2, NCSTN, MT1G,
RHBDF1, PMEPA1, HEXIM1, DENND2B, DEXI, OPA3, MT1B, FOXF1, CMTM7, NMI, S100A11, SLC41A1, GPER1, RGS3, TRIP6, CD81, RFXANK, MYLK2, GYS1, IRF9, APCDD1, LAMB2, ARHGAP45, CMBL, ATP7B,
ITGA6, SF3B3, TLR5, APOM, TXNL4A, SLC44A2, CNTFR, PPP1R13L, IFITM2, FBLN5, NCAPD3, TREX1, MT1L, TBC1D9B, PRKD2, EPAS1, EML4, A2M, KANK4, ACO2, TLE1, TSPAN15, STEAP3, CD99, ZNF618,
CAVIN3, TIMP1, TNFRSF14, PEF1, SOX7, RAMP2, SLC38A5, POFUT2, RAB34, LATS2, PDGFB, SMAD3, FOXL2, KRTCAP2, GRIN3B, ENPP2, GRN, IFITM4P, PLEC, COL4A2, DIPK2B, TMEM129, SRPRA, RTL8C, LTBR,
MAP4K2, SIDT1, ADGRG1, GAL3ST1, MCM3, LRP10, VOPP1, ZFP36L2, MT1H, FES, DISC1, MTND4P12, PLK1, RPTOR, SLC37A2, SCPEP1, PALLD, SUSD3, NPIPB4, KCNE5, C1QB, LOC339803, PAAF1, EHD4, AXL,
IL17RA, CPQ, KCNQ1, SFXN5, PAQR6, PAX8, NECAP2, PCBP3, MYO5C, FBXL7, SLC35A4, MMP15, JDP2, AGTRAP, RAB13, SLC12A4, PLOD1, NDE1, ADAP2, ADGRF5, TRIM14, SLC8B1, OLFML3, IFITM1, UBTD1,
USP18, MYOF, AP5S1, FAH, CPT2, GPIHBP1, OVOS1P, BAAT, TAGLN2, CARINH, GNAS, TMEM86B, RPLP1, ENOSF1, PHLDB3, ZFP36, HRK, COXFA4L2, NCOR2, BCL2L12, FOS, TBL1X, CD34, CYREN, PLOD2,
HLA-J, HTRA3, CSRNP1, FAM120C, CSF2RB, RTL8A, DEPP1, PPIC, ZNF474, SNTA1, TNFSF12, ARHGEF6, NCAPD2, HTRA1, ANXA7, THBD, ARHGAP25, CUEDC1, CST5, CYB5R3, ABCB6, KIF26B, PRELP, SLC24A1, LMO2,
LTBP1, LOC729305, PDIA3P1, CREB3L2, TCF3, CCDC80, RPN1, LOC341378, ATP1B2, GLG1, APOC1, ESAM, TRERF1, PAIP2B, ANKRD9, CTAGE9, GPR6, GRAMD1C, ERG, ST6GALNAC1, EGFLAM, ARHGAP18, UBE2C, SOX3, PLPP2,
PKN3, PRKCA, ADGRV1, FOXRED2, TMT1A, C1orf94, SMAD6, CTSH, EIF1, FKBP10, STAP2, CST3, CD74, KHSRP, JUNB, JAK3, SLC38A3, C1QL1, ID1, CEP164, UHRF1, SLC9A9, NMT1, MAPKAP1, FTSJ3,
TTC31, STK26, LOC100132831, MIER2, FZD8, TAMM41, PRR13P3, FAM111A, NDUFA3, SIPA1, HIGD1B, ANP32B, IFIT1, TMEM91, FKBP15, HSPB1, ICAM1, PON3, AR, MLLT1, THSD4, EEF2K, NEXN, PARVA, LRR1,
IGFBP4, TMEM238, PLCE1, OR4X2, ARSL, DHRS3, BEND7, COL8A2, C1orf116, PIGT, SLC19A1, FGR, CLEC3B, AMIGO3, IL20RB, MOB3A, P4HB, PDE6B, LOC441124, TMEM176B, ALG3, TST, PSKH1, PRDX6, AK2,
PCTP, TC2N, FAM171A2, APEX2, SMAD5-AS1, DOCK6, RRAS, ERBB2, SIX4, KL, PLIN3, PRAG1, FAM162A, MAPK1IP1L, COMT, MATN2, PDCD4-AS1, SLC43A1, SLCO2B1, KANK1, LAMA4, CCN1, LMO1, SCAMP2, LRRC8A,
MLC1, ZDHHC1, IGFBP7, PEG10, ADGRE5, TP53TG1, MSN, NOTCH3, MOCS1, TSPAN11, SLC2A4RG, PHYHD1, TRPV2, GAS2L1, PEX19, POLR1G, MICA, ENPP1, HSPA2, LGALS3BP, HLA-G, NINJ1, EFCAB14, TNFAIP8, SPC25,
PNP, CRYBB2P1, ALDOA, SERTAD1, LOC100131294, DOCK1, PDGFRB, TMEM254, FGD5, RAC2, TRIM56, PPP1R3B, ELAVL1, P2RX4, PTPN18, PLEKHF1, HCLS1, CD300A, NLRP11, C1orf162, ACTMAP, ODAD2, FOXF2, CLU, APOE,
ATP9B, HES1, DNAJB12, OR7E156P, C15orf62, ENTPD1, MNX1-AS1, TBC1D5, ZNF414, SCARF1, TTYH2, DMWD, FOXC1, TMEM51, ZCCHC24, HAPLN1, ATP13A1, CDC6, DHFR, FAM114A1, TMEM94, MT2A, NLRP3, PNPO, ACTC1,
ADORA2A, LANCL2, GSTM5, SLC16A3, LOC730234, OPLAH, SLC9B1, NECTIN2, ADAMTS6, HSPA1A, NPIPB5, LRRC25, OR13A1, PHGDH, TRPS1, IFI27L1, CETP, SOCS1, ZNF157, TCF19, TBX2, DDX54, CLN8, SERPINH1, NID2,
ECE1, FTHL17, FILIP1, OR7E24, AGPAT2, HASPIN, SUCLG2, DDX11, NOLC1, LURAP1L, MTHFD1, CLPB, C5orf58, ANKHD1-EIF4EBP3, GMFG, ACTA2, PSMC3IP, PRPS1, GSTP1, SGCD, ODAD4, TNFRSF11B, PDPN, HSD17B6, KCNQ2,
NUPR1, ARHGAP4, PLSCR1, CAD, ADM, AEBP1, FKBP2, CALB2, PSME1, CAVIN2, IPO9, PLSCR4, ACSS1, ITGB5, PDHB, SDC2, TMBIM6, SLC35G2, FXYD5, AFAP1L1, PLAAT3, LOC100129455, CIT, SLITRK2, OSGIN2,
NHERF1, ATP10A, LHPP, PLEKHG4, ABLIM2, FIZ1, ASPG, IFI27, SEMA5A, TYMS, NFKBIB, SERPINF1, PDIA3, CRYBB2, LRTOMT, POLDIP2, GPC4, POLR2A, LRBA, SALL2, SPN, PBXIP1, FAM215A, HLA-K, KIAA1671,
NPHP4, MAD1L1, TGM2, LRRC69, NOG, NR2F2, CPAMD8, CLIC1, BMP8B, ANP32BP1, ICAM2, TRIM64EP, STARD13, GYG1, LXN, IFI27L2, LOC644006, NDC80, HSPBAP1, TGIF2, PIANP, PLXDC2, KDSR, PAICS, CTAGE4,
ALDH1A3, ADRB2, NFIC, CKAP2L, TTF2, KIF1C, ITIH5, SNX33, POLD4, CEACAM7, SPSB4, PARVB, SDSL, SOX8, INPP5D, EMILIN2, TMEM79, NDUFA7, GJA4, PSENEN, SRPX, EMP2, TJP2, BST2, COL1A2,
PAX8-AS1, SLC2A1, CEMIP, FOXE1, ITGB2, INF2, SMOX, ELF4, CCNB2, VARS2, ADD3, MBD6, PPCDC, BTG2, BAIAP2L2, CDC42BPB, SCRIB, KRTAP2-3, FLI1, ZC3HAV1, MEGF8, FOXS1, ECSCR, TIE1, ASB2,
MGARP, MICOS10, S1PR4, SOX17, ANXA2P3, PDK4, ANGPT1, NPIPB8, BMP8A, SOX9, CCDC102A, TMTC1, LOC100129034, KCNJ2, NPRL3, CADPS2, MAGED1, KCNE3, DAD1, TPM2, IFT122, QPRT, NCKAP5L, EFNA4, PAG1,
TCF7L2, SPAG5, KRT10
